Transcription factor: ZNF462 (zinc finger protein 462)
Species: Homo sapiens
Database: ChEA3 tissue library, breast
Content: genes co-expressed with the factor in samples of this tissue

Co-expressed genes (300):
RNF150, LCOR, TTLL5, LRTM1, SLX4IP, CNKSR2, PAK3, MINAR2, ENOX1, RIC8B, DCUN1D3, TRIM38, UBTFL9, BCDIN3D, ZNF527, CCBE1, MYOG, RNASEH2B, CELF4, SDC3, GPR85, ERCC4, RP11-113I24.1, PCNX2, ZNF280B,
GABBR2, SENP2, WNT3, TOX4, PPM1N, SFT2D2, MTHFD2P1, POU2F1, COLEC12, PDGFA, ANKS1B, ZSWIM1, PTGIR, LRRC37A, EFR3B, TIAL1, FAM76A, ZNF578, RPGRIP1, SCUBE1, GSTT4, NHLRC2, ETFBKMT, AC008914.1, TTC39C,
RPRD2, TRIM72, TIMM50, CLASP1, MYO9A, STK33P1, SYT14, ZNF70, SLC30A7, ST8SIA1, KIAA1210, OAZ2, AC004945.1, PGBD4, PTCH2, TNFRSF13C, GRM3, RP11-43P5.1, CREB3L2, CTA-331F8.1, MTRNR2L8, SIAE, SLC30A4, AGO2, CTD-2369P2.10,
FOXF2, ROPN1, ZBTB20, TNRC6B, FANK1, AAK1, MIA2, SRGAP2B, STXBP4, FAM110B, ELAVL3, MCOLN3, KLLN, PGAP1, MTRNR2L6, ERC1, NUP214, HIVEP1, PRRC2C, ZNF506, TSPAN7, AC073055.2, CLIP1, KARS1P1, TTI2,
H1-1, RP11-93O17.2, RP11-395C17.1, MON1B, LMO3, EMX2, GATAD2B, TCF7L2, ZNF521, FMR1, TET1, RP11-324F21.1, LANCL3, ZNF571, ARHGAP21, RPGRIP1L, DMD, PTPN14, TULP4, ASAP1, PPIE, DIP2C-AS1, SUZ12P1, DISP2, HMGN1P14,
LCLAT1, RP11-700F16.2, NFIB, ARHGEF9, ETV6, SULT1A1, LILRB1, B3GALT1, ACTG1P21, SRGAP1, RP11-844G16.1, MTRNR2L2, DAW1, ACVR2B, RNY4P13, RAD54L2, BCL11A, CDKL5, RP11-157L3.6, MAML2, WDR36, ABC13-47488600E17.1, VPS53, EYA3, CECR7,
SOX10, TSEN15P2, B3GNT7, NT5DC3, PHACTR4, NDUFA5P2, USF3, FBXL18, GPLD1, ZNF354B, ZNF333, NFAT5, FABP5P3, NOL4L, RP11-138C24.2, ANKRD17, OR8B5P, DPP6, TRIM2, CTTNBP2NL, KIAA1549L, RP11-144C15.1, HNRNPA1P54, PCDHB1, RP11-453N18.1,
CHST5, RAD52, HDAC4, RP11-46A10.8, RREB1, MIR9-1HG, PHLPP1, USP31, SCN9A, FNDC3B, BANF1P4, ZC3H11D, RP11-680L20.1, NDP, TRO, UGT8, CELF5, DNAH11, NDUFA8P1, SCAF4, VANGL2, RASAL2, KMT2A, SHC4, NFIX,
GPALPP1, RPLP1P13, ATXN3, ARHGAP22, MAP2, DOCK7, RP11-350G24.2, ARID1B, HLA-DQA1, UBAP2, MACF1, MICA, APBA1, RPS3AP46, KANK1, HSPE1P28, SGIP1, ZC2HC1C, RP11-927P21.12, RBPJ, FKBP1AP2, RPL6P12, PRR14L, NCKAP5, LPP,
LRP6, AC091493.1, PLEKHA5, HAUS5, CHRM3, THAP5P1, EP300, RP11-536C10.3, AC079753.4, TRHDE, ADCY2, OPRK1, PRR13P1, RP1-138A5.2, FOXL1, FFAR2, MARK2P11, MAB21L3, ZNF469, TTLL4, AGO1, FAM241A, HSPA8P14, HECTD4, PCDHGB9P,
ATXN7L1, ZNF532, ELOA3P, ATP9B, MAGED4, KCNC4, SHISA9, HRNR, ZNF621, CHD7, HOOK3, PATE2, TIGD1, DPF3, KIAA1328, AC010970.2, KCNQ3, YWHAQP6, SRSF4, ATXN2, SSH1, YEATS2, EXPH5, ZNF562, UBR4,
JTBP1, MYO10, CDKAL1, ZNF493, RP11-449L13.2, PDK3, ERVW-1, DUSP18, CEP152, CASP2, CYB5R2, RP11-726G1.1, GSG1L, UNC80, ROPN1B, ZNF471, RP11-460E7.8, RP11-76H14.5, PPP2R3A, ZNF37A, NCOA6, SRCAP, ABCC9, RPL29P24, ZNF407
